Organism: Gallus gallus
Source: Gene Ontology annotations
Aspect: biological process
Evidence codes: IBA biological aspect of ancestor

Genes annotated directly (2):
- SLC30A1 (solute carrier family 30 member 1): involved in, IBA
- SLC30A10 (solute carrier family 30 member 10): involved in, IBA

GO term: detoxification of zinc ion
Any process that reduces or removes the toxicity of zinc ion. These include transport of zinc away from sensitive areas and to compartments or complexes whose purpose is sequestration of zinc ion.
Identifier: GO:0010312
Parent terms: is a detoxification of inorganic compound; part of stress response to zinc ion
